purine nucleotide metabolic process
Pseudomonas aeruginosa PAO1, Gene Ontology annotations

The chemical reactions and pathways involving a purine nucleotide, a compound consisting of nucleoside (a purine base linked to a deoxyribose or ribose sugar) esterified with a phosphate group at either the 3' or 5'-hydroxyl group of the sugar.

Identifier: GO:0006163
Synonyms: purine nucleotide metabolism
Parent terms: is a nucleotide metabolic process; is a purine-containing compound metabolic process
Child terms with annotated genes: purine nucleotide biosynthetic process (58); purine nucleotide catabolic process (14); NADP+ metabolic process (15); purine ribonucleotide metabolic process (56); purine deoxyribonucleotide metabolic process (3); NAD+ metabolic process (14); cyclic purine nucleotide metabolic process (3)
Aspect: biological process
Evidence codes: IBA biological aspect of ancestor; IDA direct assay; IEA electronic annotation; IMP mutant phenotype

Genes annotated directly (4):
- purB (adenylosuccinate lyase): involved in, IBA
- gmk (guanylate kinase): involved in, IEA
- ndk (nucleoside diphosphate kinase): involved in, IDA PMID:8809750
- nuh (nonspecific ribonucleoside hydrolase): involved in, IMP PMID:15995202

Further genes annotated to more specific terms (82):
- purK (5-(carboxyamino)imidazole ribonucleotide synthase)
- amn (AMP nucleosidase)
- guaB (inosine 5'-monophosphate dehydrogenase)
- atpD (ATP synthase subunit beta)
- glk (glucokinase)
- PA1944 (hypothetical protein)
- purA (adenylosuccinate synthetase)
- fda (fructose-1,6-bisphosphate aldolase)
- spoT (guanosine-3',5'-bis(diphosphate) 3'-pyrophosphohydrolase)
- PA3505 (L-aspartate dehydrogenase)
- purL (phosphoribosylformylglycinamidine synthase)
- ppgL (gluconolactonase PpgL)
- eno (enolase)
- pncB2 (nicotinate phosphoribosyltransferase)
- zwf (glucose-6-phosphate 1-dehydrogenase)
- atpG (ATP synthase subunit gamma)
- PA5298 (xanthine phosphoribosyltransferase)
- gap
- PA5439 (glucose-6-phosphate 1-dehydrogenase)
- purN (phosphoribosylglycinamide formyltransferase)
- cyaA (adenylate cyclase)
- atpE (ATP synthase subunit C)
- pncB1 (nicotinate phosphoribosyltransferase)
- fliI (flagellum-specific ATP synthase)
- pgm (2,3-bisphosphoglycerate-independent phosphoglycerate mutase)
- pykA (pyruvate kinase)
- atpB (ATP synthase subunit A)
- tal (transaldolase B)
- PA4645 (hypoxanthine-guanine phosphoribosyltransferase)
- nadE (NAD synthetase)
- purH (bifunctional phosphoribosylaminoimidazolecarboxamide formyltransferase/IMP cyclohydrolase)
- pntB (pyridine nucleotide transhydrogenase subunit beta)
- PA1345 (hypothetical protein)
- PA0935 (nucleoside triphosphate pyrophosphohydrolase)
- purU2 (formyltetrahydrofolate deformylase)
- tpiA (triosephosphate isomerase)
- cyaB (protein CyaB)
- purF (amidophosphoribosyltransferase)
- purM (phosphoribosylformylglycinamidine cyclo-ligase)
- cysQ (3'(2'),5'-bisphosphate nucleotidase CysQ)
- PA3516 (adenylosuccinate lyase)
- PA1823 (NADH pyrophosphatase)
- purE (5-(carboxyamino)imidazole ribonucleotide mutase)
- apt (adenine phosphoribosyltransferase)
- pgi (glucose-6-phosphate isomerase)
- PA3517 (adenylosuccinate lyase)
- PA3088 (NAD kinase)
- dgt (deoxyguanosinetriphosphate triphosphohydrolase)
- nadB (L-aspartate oxidase)
- PA1697 (type III secretion system ATPase)
- relA (GTP pyrophosphokinase)
- purU1 (formyltetrahydrofolate deformylase)
- guaA (GMP synthase)
- tktA (transketolase)
- pvdF (pyoverdine synthetase F)
- PA1572 (hypothetical protein)
- pykF (pyruvate kinase)
- prs (ribose-phosphate pyrophosphokinase)
- atpF (ATP synthase subunit B)
- PA1211 (hypothetical protein)
- nadD (nicotinic acid mononucleotide adenylyltransferase)
- PA4149 (hypothetical protein)
- pgk (phosphoglycerate kinase)
- atpH (ATP synthase subunit delta)
- PA2428 (hypothetical protein)
- purC (phosphoribosylaminoimidazole-succinocarboxamide synthase)
- PA0141 (hypothetical protein)
- purD (phosphoribosylamine--glycine ligase)
- PA4917 (hypothetical protein)
- nadC (nicotinate-nucleotide pyrophosphorylase)
- PA3043 (deoxyguanosinetriphosphate triphosphohydrolase)
- sth (soluble pyridine nucleotide transhydrogenase)
- pntAA (NAD(P) transhydrogenase subunit alpha)
- pgl (6-phosphogluconolactonase)
- adk (adenylate kinase)
- rpiA (ribose-5-phosphate isomerase A)
- nadA (quinolinate synthetase)
- purT (phosphoribosylglycinamide formyltransferase)
- atpA (ATP synthase subunit alpha)
- atpC (ATP synthase subunit epsilon)
- kynU (kynureninase KynU)
- rpe (ribulose-phosphate 3-epimerase)
